Sarcoidosis
Homo sapiens, Enrichr library Rare Diseases GeneRIF ARCHS4 Predictions

Set type: genes associated with a disease
Resource: https://www.ncbi.nlm.nih.gov/gene/about-generif

Genes (200):
FCGRT, MGAT1, RHOG, CTSH, PARP14, STAT6, MYO1F, OSCAR, CCR1, TMEM127, SLAMF7, CYTH1, RPS6KA1, CASP4, TAP1, NFKB1, SIRPA, APOBR, PARP10, PILRA, IL4R, RELB, PIK3AP1, GPR132, LCP2,
LRP10, CD68, CD14, LILRB2, NCKAP1L, CTSZ, MPEG1, ALOX5, MMP19, NADK, ACSL1, FMNL1, FGR, OGFR, SBNO2, HLA-DRB1, IRF1, SOCS3, TYROBP, CYBA, RASSF5, ELL, TEP1, CSF1R, PTAFR,
C5AR1, C1QC, GMIP, HK3, PPP1R18, AQP9, LILRA6, HLA-E, AMPD3, VAV1, CD40, EMILIN2, IRF7, EHBP1L1, TCIRG1, CSF2RB, TRAF1, WAS, UNC93B1, CEBPB, NCF2, NINJ1, FCER1G, NCF1, HCLS1,
NOD2, RNF19B, OAS2, ZC3H12A, TRIM25, CXCL16, TNIP1, SIGLEC1, SMAP2, ARHGAP31, CD4, OAS1, SECTM1, HLA-A, PFKFB3, IFNGR2, NPL, HCK, ICAM1, CLEC4E, NFAM1, IL17RA, LRRC25, CASP5, ARRB2,
LSP1, EHD1, NCF1B, LYN, ADGRE5, CCR5, IL1RN, STX11, RAPGEF1, CTSS, CD53, TGFB1, CYBB, SQOR, GNAI2, CCRL2, ARHGAP30, TLR2, BCL3, DRAM1, GPSM3, MX2, HLA-B, AOAH, LAPTM5,
TNFRSF14, IL10RA, IRF5, TYMP, EFHD2, MAN2B1, LILRB4, PRKCD, ITGAM, MYO1G, SLC15A3, C3AR1, ADORA2A, CD163, SIGLEC9, NFKBIE, SUSD6, VASP, ELF4, TICAM1, LILRB3, PSAP, PARP12, TLR8, PLEKHO1,
PLCB2, HELZ2, ADGRE2, ZNFX1, THEMIS2, ADAM8, LITAF, PLEKHO2, CYTH4, GBP2, IRF9, MAPKAPK2, TNFRSF1B, VSIR, SPI1, SLC7A7, AP5B1, MYO9B, LILRB1, MVP, ADA2, TNFAIP2, PPM1M, ARHGAP27, MSC,
PLAUR, LAP3, MOB3C, ITGAX, GRN, CD274, RIN3, TBXAS1, NFKB2, LCP1, PIK3R5, TOM1, CD86, PTPN6, NCF1C, TLR4, IFI30, LGALS9, STXBP2, APOL3, CTSB, SLC43A2, DHX58, GPR84, ARAP1
